Organism: Caenorhabditis elegans
Source: Gene Ontology annotations
Aspect: biological process
Evidence codes: IBA biological aspect of ancestor; IDA direct assay; IMP mutant phenotype; ISS sequence or structural similarity

Genes annotated directly (2):
- umps-1 (Orotidine 5'-phosphate decarboxylase): involved in, IMP PMID:19645718; ISS; IBA
- R12E2.11 (Orotate phosphoribosyltransferase): involved in, IDA PMID:19645718; IBA

Further genes annotated to more specific terms (5):
B0001.4, dhod-1, F19B6.1, pyr-1, upp-1

GO term: UMP biosynthetic process
The chemical reactions and pathways resulting in the formation of UMP, uridine monophosphate.
Identifier: GO:0006222
Synonyms: UMP anabolism; UMP biosynthesis; UMP formation; UMP synthesis
Parent terms: is a pyrimidine ribonucleoside monophosphate biosynthetic process; is a pyrimidine ribonucleotide biosynthetic process; is a UMP metabolic process
Child terms with annotated genes: 'de novo' UMP biosynthetic process (4); UMP salvage (4)
